HPO Gene-Disease Associations
Organism: Homo sapiens
Source: Harmonizome
Phenotype-causing gene mutations of human phenotypes from disease knowledgebases

GJA1 (patchy sclerosis of finger phalanx; Uneven (irregular) increase in bone density of one or more of the phalanges of the hand. (Human Phenotype Ontology, HP_0009772))
CYBA, CYBB, NCF1, NCF2 (recurrent klebsiella infections; Increased susceptibility to Klebsiella infections, as manifested by recurrent episodes of Klebsiella infection. (Human Phenotype Ontology, HP_0002742))
CREBBP, FLNA, GPSM2, RAB23, RUNX2 (large foramen magnum; An abnormal increase in the size of the foramen magnum. (Human Phenotype Ontology, HP_0002700))
SC5D, SMPD1 (foam cells with lamellar inclusion bodies; The presence of foam cells that contain lamellar inclusion bodies. (Human Phenotype Ontology, HP_0003609))
MNX1 (bifid sacrum; Presence of a bifid sacral bone. (Human Phenotype Ontology, HP_0009791))
ALPL, TP63 (premature loss of permanent teeth; Premature loss of the permanent teeth. (Human Phenotype Ontology, HP_0006357))
TCOF1, TSC1 (projection of scalp hair onto lateral cheek; An tongue-like extension of hair towards the cheeks. (Human Phenotype Ontology, HP_0009554))
FLNA (lateral femoral bowing; A lateral bending or abnormal curvature of the femur. (Human Phenotype Ontology, HP_0005090))
SCN9A (ocular pain; An unpleasant sensation characterized by physical discomfort (such as pricking, throbbing, or aching) localized to the eye. (Human Phenotype Ontology, HP_0200026))
CACNA1D (biventricular hypertrophy)
LAMB2 (hypoplasia of the ciliary body; Underdevelopment of the ciliary body. (Human Phenotype Ontology, HP_0007774))
CCDC39, DNAAF1, DNAAF3, DNAAF11 (absent inner dynein arms; Absence of the outer dynein arms of respiratory motile cilia, which normally are situated within the peripheral microtubules of motile cilia. This feature is usually appreciated by electron microscopy. (Human Phenotype Ontology, HP_0012257))
IHH (aplasia/hypoplasia of the phalanges of the hallux)
GDF5 (triangular epiphyses of the 3rd finger; A triangular appearance of the epiphyses of the 3rd finger of the hand. (Human Phenotype Ontology, HP_0009420))
MPV17 (reye syndrome-like episodes)
FOXE1, GLI3, NKX2-5, NSDHL, PAX8, TSHR (thyroid dysgenesis)
CDH1, MSH6, PMS2, PTEN, SDHB, THOC6 (abnormality of the endometrium; An anomaly of the inner mucous membrane of the uterus. (Human Phenotype Ontology, HP_0030126))
SDHC, SDHD (abnormality of circulating catecholamine level; An abnormal catecholamine concentration in the blood. (Human Phenotype Ontology, HP_0012099))
IL10RA, IL10RB, OPLAH (acute colitis; An acute and self-limited inflammatory disease of the large intestine (colon, cecum and rectum). (Human Phenotype Ontology, HP_0100282))
PHF6 (scheuermann-like vertebral changes)
AGXT, CLCN2, NOTCH3, SH3BP2, TSFM (optic neuropathy)
RET (parathyroid hyperplasia; Hyperplasia of the parathyroid gland. (Human Phenotype Ontology, HP_0008208))
TP63 (lacrimal duct atresia; A developmental disorder of the lacrimal drainage system that most often affects the lacrimal ostium and resulting in non-opening of the nasolacrimal duct. It usually results from a non-canalization of the nasolacrimal duct. (Human Phenotype Ontology, HP_0000564))
ACVR2B, CREBBP, CRELD1, PIK3R2, STRA6, TBX1 (abnormal branching pattern of the aortic arch; A deviance from the norm of the origin or course of the right brachiocephalic artery, the left common carotid artery, the left subclavian artery or the proximal vertebral arteries. (Human Phenotype Ontology, HP_0011587))
SACS (retinal striation)
PKLR, RHAG, SLC4A1, STOM (increased red cell osmotic fragility)
FXN (decreased pyruvate carboxylase activity; A decreased rate of pyruvate carboxylase activity. (Human Phenotype Ontology, HP_0003209))
FGFR2, TWIST1 (duplication of the distal phalanx of the 2nd finger; Partial or complete duplication of the distal phalanx of index finger. (Human Phenotype Ontology, HP_0009948))
REG1A (chronic calcifying pancreatitis; A form of chronic pancreatitis that is characterized by calcification. (Human Phenotype Ontology, HP_0005236))
SALL1 (2-4 finger syndactyly; Syndactyly with fusion of the fingers two to four. (Human Phenotype Ontology, HP_0010709))
